Organism: Homo sapiens
Source: ChEA3 tissue library, hematopoietic
Content: genes co-expressed with the factor in samples of this tissue

Co-expressed genes (300):
BTF3L4P2, RP1-152L7.9, MTCYBP13, CRYGEP, ANKZF1, SLC61A1, RPS12P21, CRYGD, RPS3AP42, DTYMK, SEC13, PNKDP1, ARL14EP, ISY1, RP11-404E12.1, MTIF3, E2F1, PHLDA3, ELP4, UPF1, NAXE, AC007016.3, PMM1, AP000662.9, RP11-473O4.1,
KCTD15, INTS10, MTND5P12, TRMT1, LSP1P1, PPP1CC, MTCYBP22, RP11-889L3.4, PNKD, MTCYBP18, CTB-47B8.1, DCDC2B, MYL6B, PEMT, DYNC2I1, DESI2, MTCO3P27, CFL1P2, RP1-6P5.2, MTND5P8, CCDC86, NUBP2, MTCO3P13, RPL9P25, MTCYBP4,
RP5-1097F14.1, RP11-345J4.6, POLDIP2, MTATP6P3, AC069213.4, BRD3, MTND4LP1, MAB21L4, RP11-140C5.3, LRCH4, BTF3L4, PPP2R1B, LSM7, HMGB1P16, RPL12P14, TRMT112P6, UTP4, NDUFB8, RP11-454H13.1, CTB-63M22.1, RP11-137J7.3, RP11-352E6.2, HEXD, HCLS1, LMBR1L,
MTND1P9, TIMM10, NAGK, SHE, RP11-461G12.2, ZBED5, RP11-113C12.2, HMGB1P29, B3GNT2, RP4-570O12.2, RP11-259P15.1, ALYREF, RNF139, TRAPPC1, RP5-1047A19.6, HNRNPKP3, DRAM1, PABPC1P2, MTATP8P2, AC093698.1, RP11-529H20.3, ATP8A2P2, ANKRD49, RPS27L, U2AF2,
TRMT112, WDR82, RP13-347D8.7, MED14P1, RUNX1, RBIS, CT47B1, TP53RK, RABL6, SUDS3P1, PIEZO1, CFL1P7, URI1, BAP1, OR13G1, AC091654.7, BPIFA4P, RP1-321E8.4, REPIN1, TP53INP1, ACIN1, ZBED4, DUT, RP11-65N13.6, SSBP4,
MLH3, MTCO2P22, QDPR, GATB, STX4, COX7A2L, SLC12A9, SPPL3, RPL12P33, MTCO1P15, MIER3, ITFG1, TRAPPC8, MTND5P11, CFL1, DHX37, RP11-74B21.1, NAA38, UBTF, DOCK2, ADA2, DENND1A, MTCO1P42, RPL12P1, AC008155.1,
GINS2, RGS10, RP11-927P21.11, IGHV3-22, SIL1, WFS1, CTC-512J14.7, FAM91A3P, MTCO3P22, KYNUP1, RNF130, ACTBP11, KCNH1, CTC-340A15.1, HMGB1P5, ATPAF1, NSRP1, PPM1G, CHID1, B3GNT7, SMARCA5, NPM3, DYRK2, EP400, CKLF-CMTM1,
TNFSF15, C11orf58, RP11-193F5.4, AL358852.1, ENTPD4, PSMC6, RP11-365O16.1, SMTNL1, SERP2, ARL14EPL, TUSC2, PXK, MTCO2P12, LYRM4, RBMS1, MED15, HSPA8P18, FUT4, RP11-846F4.6, SLC25A24, PMFBP1, RBM27, OR51E2, PDE4D, CDC37,
RABL3, PI4KB, RPL15P3, SOCS6, RPSAP6, STBD1, HNRNPCP3, ZNF33B, CLUH, GRINA, RP11-832N8.1, RP11-288E14.2, SPCS1, B3GALT2, MTCO3P12, UBA52, TUBB4A, NUMA1, GANAB, TSPAN10, HEXIM2, HNRNPL, ALDH1A3, RP11-57A19.4, GLS2,
GAPDHP38, RP11-540B6.3, RP11-734C14.2, H2AZP3, RP11-134K1.2, EPHA3, CLPTM1LP1, RP11-408E5.8, RP11-82O2.2, RP11-673C5.1, RNF126, MED16, PAK6, AGFG1, MIB2, AP000563.2, PPP1R18, RP11-123C21.1, MTND4LP30, LTB4R, EIF5A, RP11-294C11.3, AC103564.6, EIF3J, HMGB1P42,
RPL12P17, GRN, RPL9P18, MTRNR2L5, RP11-302B13.1, RP11-343C2.7, CLIC4P1, RP11-398J16.1, RP11-1113L8.6, AC010132.11, ZNF189, ARHGDIA, TRIM28, KIF4A, XRCC3, THAP12P7, RPL23AP37, PPIAP23, RP11-77K12.5, TPRX1, ZNF304, LSP1, ATP5MC1, RP11-345K20.2, RP11-193H5.8,
TP53I13, CDK2AP1, RP11-507E23.1, ERF, SEC61A1, PRMT2IP, CTNNBIP1, RPS12, PDIA4, MT-ND4L, CTD-2012B7.1, SPINT3, MRPS10P1, DUX4L26, CDNF, AC092580.1, SUZ12, NUP153, ATP2A2, IGHVII-74-1, POLR3DP1, TMEM42, MAGOH3P, EXOC4, HNRNPK

Transcription factor: ZNF629 (zinc finger protein 629)
